# absent rhombomere 3

Organism: Mus musculus
Source: Mouse Genome Informatics, Mammalian Phenotype annotations of single-gene genotypes

absence of the third transiently divided segment of the developing rhombencephalon; rhombomeres are lineage restricted, express different genes from one another, and adopt different developmental fates; rhombomeres are numbered in caudal to rostral order

Genes whose perturbation gives this phenotype (1):
- Egr2 (early growth response 2): Egr2<tm1Grid>/Egr2<tm1Grid> PMID:8224839; Egr2<tm1Pch>/Egr2<tm1Pch> PMID:9102308; Egr2<tm1.1Jchn>/Egr2<+> PMID:12575949

Identifier: MP:0012795
Parent terms: is a abnormal rhombomere 3 morphology
